negative regulation of fibroblast apoptotic process
Bos taurus, Gene Ontology annotations

Any process that stops, prevents or reduces the frequency, rate or extent of fibroblast apoptotic process.

Identifier: GO:2000270
Parent terms: is a negative regulation of apoptotic process; is a regulation of fibroblast apoptotic process
Regulates: negatively regulates fibroblast apoptotic process
Aspect: biological process
Evidence codes: IEA electronic annotation

Genes annotated directly (1):
- A0AAF6ZDH4: involved in, IEA
